# Monocytes, Lung

Organism: Mus musculus
Source: singleCellBase
Tissue: Lung

Markers, PMID 32392463 (3):
- Fcgr1 (Fc receptor, IgG, high affinity I)
- Mafb (MAF bZIP transcription factor B)
- Mertk (MER proto-oncogene tyrosine kinase)

Markers, PMID 31744829 (5):
- Cx3cr1 (C-X3-C motif chemokine receptor 1)
- Itga4 (integrin alpha 4)
- Ly6c2 (lymphocyte antigen 6 family memberC2)
- Sell (selectin, lymphocyte)
- Ccr2 (C-C motif chemokine receptor 2)

Markers, PMID 31754020 (1):
- Fcgr1 (Fc receptor, IgG, high affinity I)

Markers, PMID 30318149 (1):
F13a1

Markers, PMID 31744829 (5):
- Ccr2 (C-C motif chemokine receptor 2)
- Cx3cr1 (C-X3-C motif chemokine receptor 1)
- Itga4 (integrin alpha 4)
- Ly6c2 (lymphocyte antigen 6 family memberC2)
- Sell (selectin, lymphocyte)

Markers, PMID 31391335 (1):
- Csf1r (colony stimulating factor 1 receptor)

Markers, PMID 31481690 (2):
Ccr2 Ly6c2

Markers, PMID 31883968 (1):
S100a9

Markers, PMID 32101596 (4):
- Ccl24 (C-C motif chemokine ligand 24)
- Ccr2 (C-C motif chemokine receptor 2)
- Cd300e (CD300E molecule)
- Cd163 (CD163 antigen)

Subtypes: Monocyte-derived cells; Circulating monocytes; Classical monocytes; Inflammatory monocytes
Papers: Inflammatory Type 2 cDCs Acquire Features of cDC1s and Macrophages to Orchestrate Immunity to Respiratory Virus Infection | In Vivo_pigenetic CRISPR Screen Identifies_sf1a_s an Immunotherapeutic Target in_ras-Mutant Lung Adenocarcinoma | Murine single-cell RNA-seq reveals cell-identity- and tissue-specific trajectories of aging | Lung Single-Cell Signaling Interaction Map Reveals Basophil Role in Macrophage Imprinting | High-dimensional analysis reveals a pathogenic role of inflammatory monocytes in experimental diffuse alveolar hemorrhage
